heart looping
Bos taurus, Gene Ontology annotations

The tube morphogenesis process in which the primitive heart tube loops asymmetrically. This looping brings the primitive heart chambers into alignment preceding their future integration. Heart looping begins with dextral-looping and ends when the main regional divisions of the mature heart and primordium of the great arterial trunks become established preceding septation.

Identifier: GO:0001947
Synonyms: cardiac looping
Parent terms: is a embryonic heart tube morphogenesis; part of determination of heart left/right asymmetry
Aspect: biological process
Evidence codes: IBA biological aspect of ancestor; IEA electronic annotation; ISS sequence or structural similarity

Genes annotated directly (5):
- CCDC40 (coiled-coil domain 40 molecular ruler complex subunit): involved in, IBA; IEA
- GJA1 (gap junction protein alpha 1): involved in, ISS
- MEF2C (myocyte enhancer factor 2C): involved in, ISS
- MICAL2 (microtubule associated monooxygenase, calponin and LIM domain containing 2): involved in, ISS
- TBX20 (T-box transcription factor 20): involved in, IBA

Genes annotated directly: involved in, IEA (14):
- GATA4 (GATA binding protein 4)
- NPHP3 (nephrocystin 3)
- DVL2 (dishevelled segment polarity protein 2)
- MESP1 (mesoderm posterior bHLH transcription factor 1)
- ENG (endoglin)
- NOTCH2 (notch receptor 2)
- VANGL2 (VANGL planar cell polarity protein 2)
- FOXH1 (forkhead box H1)
- DVL1 (dishevelled segment polarity protein 1)
- SMO (smoothened, frizzled class receptor)
- DNAAF1 (dynein axonemal assembly factor 1)
- IHH (Indian hedgehog signaling molecule)
- NOTCH1 (notch receptor 1)
- DLL1 (delta like canonical Notch ligand 1)
